Organism: Homo sapiens
Source: miEAA, miRTarBase mature

microRNAs (24):
- hsa-miR-4695-5p
- hsa-miR-665
- hsa-miR-4635
- hsa-miR-1827
- hsa-miR-32-3p
- hsa-miR-1227-3p
- hsa-miR-1225-3p
- hsa-miR-4257
- hsa-miR-3612
- hsa-miR-5585-3p
- hsa-miR-650
- hsa-miR-550b-2-5p
- hsa-miR-6516-5p
- hsa-miR-455-3p
- hsa-miR-1910-3p
- hsa-miR-6086
- hsa-miR-4252
- hsa-miR-2467-3p
- hsa-miR-6840-3p
- hsa-miR-1233-3p
- hsa-miR-6511a-5p
- hsa-miR-6807-5p
- hsa-miR-6499-3p
- hsa-miR-377-5p

microRNA set: PCDHB16
